# rRNA transcription

Organism: Gallus gallus
Source: Gene Ontology annotations
Aspect: biological process
Evidence codes: IEA electronic annotation

The synthesis of ribosomal RNA (rRNA), any RNA that forms part of the ribosomal structure, from a DNA template.

Genes annotated directly (1):
- PTRF (polymerase I and transcript release factor): involved in, IEA

Further genes annotated to more specific terms (7):
GTF3C5, POLR1E, POLR1A, TCOF1, GTF3C1, TAF1B, GTF3C2

Identifier: GO:0009303
Parent terms: is a DNA-templated transcription; is a rRNA metabolic process
Child terms with annotated genes: nucleolar large rRNA transcription by RNA polymerase I (4); 5S class rRNA transcription by RNA polymerase III (3)
